Organism: Homo sapiens
Source: ChEA3 tissue library, colon
Content: genes co-expressed with the factor in samples of this tissue

Co-expressed genes (300):
RP11-731D1.3, RP5-827A12.2, FOXB2, RP4-630C24.1, RNF11P2, CTD-3236F5.1, OR5C1, RP11-457D20.2, RP11-138C24.2, RP11-338L22.3, RP11-49K24.9, PTTG1P1, TRBV22OR9-2, RP11-368J21.4, MARCKSL1P1, RP11-812I20.2, CTB-113I20.1, HIGD1AP17, NT5CP2, RP11-167P22.4, RP11-316K19.3, RP11-458I4.2, CTD-2542C24.14, RP11-137L10.5, KBTBD13,
CTC-507E2.2, RP11-368J22.2, RP5-1073F15.1, CH17-472G23.1, DUX4L34, RP11-864J10.2, AC024067.1, CSNK1G2P1, ZMYND19P1, ELOA2, PXDNL, NOS2P4, RP11-47A17.2, AC006461.2, CDCA4P1, RPL5P13, FTH1P14, AC004854.5, RP11-673D15.7, ZBTB12BP, NDUFB4P6, RP4-799G3.2, CTD-3145H4.1, TRBV29OR9-2, RP11-351O1.4,
NECAP1P2, RP3-521E19.3, RP11-1081K18.1, NIP7P3, RP3-340B19.5, AC007312.3, RP11-71C5.2, CYP2D8P, H3P26, FABP5P14, MTCYBP21, AL049758.2, RP11-958N24.1, ZFHX3, SKOR2, TGIF1P1, FAM8A4P, HMGB1P23, ZNRF2P1, CH17-164J11.1, RP11-427P5.2, RP11-667K14.8, H1-7, RP11-241F15.9, RP11-91P24.3,
CTC-470E21.1, TYRO3P, RP11-48O20.5, RP11-177N22.2, PLEKHG7, RP11-644F5.12, RP11-417N10.5, RP11-346C16.1, AC009303.3, NUTM1, CTD-3199J23.6, RP13-128O4.3, MTRNR2L13, CDCA4P2, RP11-820K3.4, AP000857.2, RP11-272L13.2, SCTR, GS1-115G20.2, TNRC18P1, TBC1D8, RP11-136C24.3, BNIP3P42, AC008171.1, TRAV18,
AVPR2, REPS2, MTRNR2L7, CDCA4P4, SPATA46, OR2A15P, PHB1P5, SH3GL1P2, RP11-1212A22.1, RP11-1223D19.5, POLR3DP1, RP11-182I10.1, ANKRD30BL, YRDCP1, RP11-379I19.2, KCNG2, AL691477.1, DNAH1, HNRNPA1P17, PKD1P1, SIPA1L3, UBL5P2, SEBOX, PRSS42P, UVSSA,
ZZEF1, HNRNPA1P14, PKD1P5, EPPK1, SUMO2P8, TMEM190, PRSS48, PLEC, DOT1L, RP11-459O16.7, STUM, RP11-142I2.1, RP4-809F4.1, OMP, AHCYP8, SLC26A1, OSTCP5, PLEKHM1P1, TRPS1, GAPDHP54, RP11-293B7.1, RP11-51I5.1, RP4-620E11.4, PKD1, TNRC18,
NECTIN4-AS1, CDC42BPG, MTND2P11, RREB1, ZBTB7B, COX5BP3, AC090154.1, GAS2L2, SLC6A7, ZFYVE28, SLC68A2P, AC093826.1, MTND6P18, GCNT7, AC005086.3, CYCSP38, NDUFAF4P4, PGAM1P4, CTD-2275D10.2, MYO7B, RP11-125F14.2, RP11-746M1.8, AC004824.1, AC004824.2, ARSDP1,
RP11-116B19.2, AC131263.1, AC073657.1, NLRP6, POU5F1P5, MYBPC1, RP11-181D18.4, PLEKHG3, GPRC5D, PLXNB2, CTB-159G17.3, SEMA3B, TRAJ23, POU5F1, EXD3, AC090498.1, KRT17P7, EPS8L2, MRPL57P8, MICAL3, ANKRD9, MIDEAS, RPSAP75, TOMM20L, PPARGC1B,
CH17-132F21.4, SHROOM3, RNF207, RP11-550I24.3, CRYBB2, AC114760.1, RP11-629F19.1, MYO18A, MYH14, SLC34A3, ELOBP4, SNRPGP4, INF2, RP1-190J20.2, AC007000.10, RNFT1P2, RP11-173G21.1, CAPN15, FOSL2, KIAA1671, RP5-867C24.1, RP11-7G12.2, RP3-419C19.2, RP3-355L5.3, KCNG3,
CH17-248H7.3, AC007347.1, RP11-408I18.9, MPRIP, MTRNR2L9, RP11-539G18.1, KCNA6, RP11-3B7.7, CUL3, CTD-2024I7.1, FLNB, OR4F7P, TJP3, RP11-12A20.10, AC005086.2, EYA1, OPLAH, OR6L2P, RPL7P1, AC017078.1, NDFIP1P1, AC069213.4, GULOP, GPRIN2, COL20A1,
MYH9, RP11-265D19.6, AL132640.1, AL645728.1, RP11-383J24.2, RP11-451H23.1, ITGB4, MYO15B, PHB1P8, RP11-677N16.1, TLX2, PDE9A, RP11-139K1.2, CARM1LP, RP11-274B21.5, CABIN1, FBXW5, AC009977.1, CHRNG, HECTD4, RP11-219A15.1, DNM2, AC024060.1, INSR, USP17L18,
SDHAP2, MICAL2, RP11-250H24.2, GUSBP9, GNA11, RP1-107N3.1, RP11-5P18.1, TSNARE1, MTND4P19, RP11-18B3.3, IRS2, LRP5, RP11-114G11.3, KRT7, ARL13A, RP11-756D7.1, RP11-467L13.4, LSM3P4, RNF152, RP4-798A17.5, PLEKHA7, ITPR3, LRP1, CDK13, MAGI3

Transcription factor: FEZF2 (FEZ family zinc finger 2)
